# HP_THYROID_NODULE

Organism: Homo sapiens
Source: MSigDB 2026.2.Hs, Human Phenotype Ontology

Thyroid nodule. A nodular lesion that develops in the thyroid gland. The term \thyroid nodule\ refers to any abnormal growth that forms a lump in the thyroid gland. []

Members (6):
AKT1, APC, DICER1, FLCN, PRDM10, RET

Exact source: HP:0025388
